Phenotype: adult labial segment
Species: Drosophila melanogaster
Database: FlyBase phenotype annotations (phenotypic class, or the anatomical structure affected)
Description: Any labial segment of the adult.
Identifier: FBbt:00003017
Parent terms: is a labial segment; is a adult gnathal segment
Child terms with annotated genes: labellum (42)

Genes whose perturbation gives this phenotype (1):
- Scr (Sex combs reduced): Scr<Wrv5> PMID:1743486; Scr<Wrv3> PMID:1743486; Scr<Wrv6> PMID:1743486

Further genes annotated to more specific terms (41):
ppk28 dpp Gr5a Obp49a hth wg pb Gr59c Gr64a N trx Gr8a Galphao Poxn Ir56b Ir76b Ir94f Gr32a hh Ir25a Ir67a gustA Ir7c Gr39b Gr22f
Ir7g Gr33a Dipr gustB OtopLa Gr9a tfd Gr98a TfAP-2 Kap3 Gr22e Ir7a trpl TrpA1 alka Ir51b
